GO term: somitogenesis
Species: Mus musculus
Database: Gene Ontology annotations
Description: The formation of mesodermal clusters that are arranged segmentally along the anterior posterior axis of an embryo.
Identifier: GO:0001756
Synonyms: formation of mesodermal clusters
Parent terms: is a anterior/posterior pattern specification; is a segmentation; is a anatomical structure formation involved in morphogenesis; part of chordate embryonic development; part of somite development
Child terms with annotated genes: somite specification (5); somite rostral/caudal axis specification (14); Wnt signaling pathway involved in somitogenesis (2); axis elongation involved in somitogenesis (4)
Aspect: biological process
Evidence codes: IBA biological aspect of ancestor; IDA direct assay; IEP expression pattern; IGI genetic interaction; IMP mutant phenotype; ISO sequence orthology; TAS traceable author statement

Genes annotated directly (57):
- Xrcc2 (X-ray repair complementing 2): acts upstream of or within, IMP PMID:17116431
- Nkx3-1 (NK3 homeobox 1): involved in, IEP PMID:9621431
- Psen1 (presenilin 1): acts upstream of or within, IGI with Psen2 PMID:10557208; IGI with Psen2 PMID:19779553; IMP PMID:9153393
- Poglut1 (protein O-glucosyltransferase 1): acts upstream of or within, IMP (occurs in embryo) PMID:9636176
- Tcf15 (transcription factor 15): acts upstream of or within, IMP PMID:8955271
- Lfng (LFNG O-fucosylpeptide 3-beta-N-acetylglucosaminyltransferase): acts upstream of or within, IMP PMID:18234727 | involved in, IMP PMID:23072809
- Ror2 (receptor tyrosine kinase-like orphan receptor 2): acts upstream of or within, IMP PMID:14745966
- Abi1 (abl interactor 1): acts upstream of or within, IMP PMID:15755804
- Rbpj (recombination signal binding protein for immunoglobulin kappa J region): acts upstream of or within, IMP PMID:19779553 | involved in, TAS PMID:15466160
- Pofut1 (protein O-fucosyltransferase 1): acts upstream of or within, IMP PMID:12697902
- Epb41l5 (erythrocyte membrane protein band 4.1 like 5): acts upstream of or within, IMP PMID:18794329
- Dll1 (delta like canonical Notch ligand 1): acts upstream of or within, IGI with Mesp2 PMID:15902259 | involved in, IMP PMID:23072809
- Plxna2 (plexin A2): involved in, IEP PMID:19666519
- Lrp6 (low density lipoprotein receptor-related protein 6): acts upstream of or within, IGI with Wnt5a PMID:19795512
- Atm (ataxia telangiectasia mutated): acts upstream of or within, IGI with Prkdc PMID:16687486
- Ifitm1 (interferon induced transmembrane protein 1): acts upstream of or within, IMP PMID:15857914
- Nle1 (notchless homolog 1): acts upstream of or within, IMP PMID:24875805
- Crb2 (crumbs family member 2): involved in, IMP PMID:22072575
- Ppp2r3a (protein phosphatase 2, regulatory subunit B'', alpha): involved in, ISO; IBA
- Trp53 (transformation related protein 53): acts upstream of or within, IGI with Kat2a PMID:17320900
- T (brachyury, T-box transcription factor T): acts upstream of or within, IMP PMID:15384171; IMP PMID:16835439; IMP PMID:8293872 | involved in, IBA
- Nckap1 (NCK-associated protein 1): acts upstream of or within, IMP PMID:16831833
- Foxb1 (forkhead box B1): involved in, IMP PMID:18064677
- Hes7 (hes family bHLH transcription factor 7): acts upstream of or within, IMP PMID:11641270; IMP PMID:15170214; IMP PMID:19779553
- Mib1 (MIB E3 ubiquitin protein ligase 1): acts upstream of or within, IMP PMID:16000382
- Smad3 (SMAD family member 3): acts upstream of or within, IMP PMID:15183723
- Ripply2 (ripply transcriptional repressor 2): acts upstream of or within, IMP PMID:17531978 | involved in, IDA PMID:16326386
- Tcap (titin-cap): involved in, IEP PMID:9817758
- Tmed2 (transmembrane p24 trafficking protein 2): acts upstream of or within, IMP PMID:20178780
- Sfrp1 (secreted frizzled-related protein 1): acts upstream of or within, IGI with Sfrp2 PMID:16467359 | involved in, IEP PMID:10654605
- Axin2 (axin 2): acts upstream of or within, IDA PMID:12636920
- Pax1 (paired box 1): acts upstream of or within, IMP PMID:16093716
- Tbx18 (T-box18): acts upstream of or within, IMP PMID:15155583 | involved in, IBA
- Taf10 (TATA-box binding protein associated factor 10): involved in, IMP PMID:28893950
- Kat2a (K(lysine) acetyltransferase 2A): acts upstream of or within, IGI with Ep300 PMID:15937931; IMP PMID:17325035
- Myf6 (myogenic factor 6): acts upstream of or within, IMP PMID:7588068
- Msgn1 (mesogenin 1): acts upstream of or within, IMP PMID:11124811; IMP PMID:21750544
- Ep300 (E1A binding protein p300): acts upstream of or within, IGI with Kat2a PMID:15937931
- Palb2 (partner and localizer of BRCA2): acts upstream of or within, IMP PMID:20484223
- Foxc2 (forkhead box C2): involved in, IGI with Foxc1 PMID:11562355
- Zeb2 (zinc finger E-box binding homeobox 2): acts upstream of or within, IMP PMID:16157277; IMP PMID:16598713
- Foxf1 (forkhead box F1): acts upstream of or within, IMP PMID:11124112
- Lef1 (lymphoid enhancer binding factor 1): acts upstream of or within, IGI with Hnf1a PMID:10090727; IMP PMID:15545629
- Myf5 (myogenic factor 5): acts upstream of or within, IMP PMID:10929709; IMP PMID:19531352; IMP PMID:8565825
- Bmpr1a (bone morphogenetic protein receptor, type 1A): acts upstream of or within, IMP PMID:16943278
- Foxc1 (forkhead box C1): involved in, IGI with Foxc2 PMID:11562355
- Sfrp2 (secreted frizzled-related protein 2): acts upstream of or within, IGI with Sfrp1 PMID:16467359
- Prkdc (protein kinase, DNA activated, catalytic polypeptide): acts upstream of or within, IGI with Atm PMID:16687486
- Med12 (mediator complex subunit 12): acts upstream of or within, IMP PMID:20589884
- Mesp2 (mesoderm posterior 2): acts upstream of or within, IGI with Dll1 PMID:15902259; IMP PMID:15902259
- Wnt5a (WNT family member 5A): acts upstream of or within, IGI with Lrp6 PMID:19795512
- Ttn (titin): involved in, IEP PMID:9817758
- Psen2 (presenilin 2): acts upstream of or within, IGI with Psen1 PMID:10557208; IGI with Psen1 PMID:19779553
- Dll3 (delta like canonical Notch ligand 3): acts upstream of or within, IMP PMID:15170697; IDA PMID:9272948
- Sema3c (sema domain, immunoglobulin domain (Ig), short basic domain, secreted, (semaphorin) 3C): involved in, IEP PMID:19666519
- Pcdh8 (protocadherin 8): acts upstream of or within, IMP PMID:12591245
- Wnt3a (WNT family member 3A): acts upstream of or within, IMP PMID:12636920; IMP PMID:16291790; IMP PMID:8299937

Further genes annotated to more specific terms (14):
- Mesp1 (mesoderm posterior 1)
- Ripply1 (ripply transcriptional repressor 1)
- Gdf3 (growth differentiation factor 3)
- Meox2 (mesenchyme homeobox 2)
- Otx2 (orthodenticle homeobox 2)
- Smad4 (SMAD family member 4)
- Tbx6 (T-box 6)
- Dkk1 (dickkopf WNT signaling pathway inhibitor 1)
- Foxa2 (forkhead box A2)
- Cobl (cordon-bleu WH2 repeat)
- Nrarp (Notch-regulated ankyrin repeat protein)
- Lhx1 (LIM homeobox protein 1)
- Kdm6a (lysine (K)-specific demethylase 6A)
- Meox1 (mesenchyme homeobox 1)
